# NONHSAG040812

Organism: Homo sapiens
Source: miEAA, NPInter mature

microRNAs (3):
- hsa-miR-186-3p
- hsa-miR-370-3p
- hsa-miR-758-3p
